Disease: brain small vessel disease 1
Species: Xenopus tropicalis
Database: Alliance of Genome Resources disease annotations
Description: A brain small vessel disease that is characterized by fragile small blood vessels in the brain, leukoencephalopathy, increased risk of stroke, seizure and migraine and in some cases Axenfeld-Riegar anomaly that has material basis in autosomal dominant inheritance of heterozygous mutation in the collagen type IV alpha 1 chain gene (COL4A1) on chromosome 13q34.
Identifier: DOID:0090125
Synonyms: autosomal dominant retinal arteriolar tortuosity, infantile hemiparesis, and leukencephalopathy; brain small vessel disease 1 with or without ocular anomalies; brain small vessel disease with Axenfeld-Riegar anomaly; brain small vessel disease with Axenfeld-Rieger anomaly; brain small vessel disease with hemorrhage; brain small vessel disease with or without ocular anomalies
Parent terms: is a autosomal dominant disease; is a brain small vessel disease; is a Retinal Hemorrhage; is a Leukoencephalopathies
Evidence codes: IEA electronic annotation

Associated genes (1):
- col4a1 (collagen, type IV, alpha 1): implicated via orthology, IEA based on COL4A1 (Hsa), Col4a1 (Mmu), col4a1 (Dre)
